leukotriene B4 receptor activity (GO:0001632)
Homo sapiens, miEAA, GO Annotations indirect mature

microRNAs (14):
hsa-miR-1264 hsa-miR-1470 hsa-miR-3126-3p hsa-miR-4469 hsa-miR-4667-3p hsa-miR-4749-3p hsa-miR-6072 hsa-miR-6507-3p hsa-miR-6729-3p hsa-miR-6870-3p hsa-miR-6887-3p hsa-miR-6891-3p hsa-miR-8080 hsa-miR-874-5p
